Organism: Homo sapiens
Source: Enrichr library PFOCR Pathways 2023
Set type: genes read from a pathway figure of a published paper
Resource: https://pfocr.wikipathways.org/

Genes (29):
- ROCK2 (Rho associated coiled-coil containing protein kinase 2)
- NLK (nemo like kinase)
- CSNK2A1 (casein kinase 2 alpha 1)
- RAC2 (Rac family small GTPase 2)
- RBX1 (ring-box 1)
- INVS (inversin)
- LRP5 (LDL receptor related protein 5)
- CTBP2 (C-terminal binding protein 2)
- PRKACB (protein kinase cAMP-activated catalytic subunit beta)
- PLCB1 (phospholipase C beta 1)
- WNT10A (Wnt family member 10A)
- CREBBP (CREB binding lysine acetyltransferase)
- RAC1 (Rac family small GTPase 1)
- AXIN1 (axin 1)
- SIAH1 (siah E3 ubiquitin protein ligase 1)
- DAAM1 (dishevelled associated activator of morphogenesis 1)
- WNT1 (Wnt family member 1)
- PRKCG (protein kinase C gamma)
- DKK2 (dickkopf Wnt signaling pathway inhibitor 2)
- SMAD4 (SMAD family member 4)
- LRP6 (LDL receptor related protein 6)
- PSEN1 (presenilin 1)
- FZD7 (frizzled class receptor 7)
- CTBP1 (C-terminal binding protein 1)
- DVL2 (dishevelled segment polarity protein 2)
- CSNK2B (casein kinase 2 beta)
- CSNK2A2 (casein kinase 2 alpha 2)
- RBX1-PS
- CACYBP (calcyclin binding protein)

Set: PMC5838215 F1
Study: PMC5838215
